Organism: Xenopus tropicalis
Source: Gene Ontology annotations
Aspect: biological process
Evidence codes: IEA electronic annotation; ISS sequence or structural similarity

Genes annotated directly (1):
- slc32a1 (solute carrier family 32 member 1): acts upstream of or within, ISS; IEA

GO term: gamma-aminobutyric acid import
The directed movement of gamma-aminobutyric acid (GABA, 4-aminobutyrate) into a cell or organelle.
Identifier: GO:0051939
Synonyms: 4-aminobutyrate import; GABA import; gamma-aminobutyrate import; gamma-aminobutyric acid uptake
Parent terms: is a acidic amino acid transport; is a gamma-aminobutyric acid transport
